PMC10363146-41598 2023 38681 MOESM1 ESM.pdf-408-STAT1 STAT1
Homo sapiens, Enrichr library Rummagene transcription factors

Study: PMC10363146
Set type: gene sets mined from supplementary tables of open-access papers
Resource: https://rummagene.com/

Genes (20):
NFYB, GPR20, RANBP2, ZNF280C, GPATCH4, RBMX, POGLUT2, OR52M1, IZUMO1, GON7, RPL26, RPL26L1, SAYSD1, ADAM21, MFF, SEMA6D, SUCLG1, PRMT5, BTNL9, SFXN4
